Acquired Hallux Valgus
Homo sapiens, Harmonizome dataset DisGeNET Gene-Disease Associations

Link: https://www.disgenet.org/browser/0/1/0/C0158458
Set type: disease
Association: gene-disease associations curated from genetic association studies
Measurement: genetic association by data aggregation from genome-wide association and other genetic association studies

Genes (13):
- ACVR1 (activin A receptor type 1)
- AMH (anti-Mullerian hormone)
- CBLIF (cobalamin binding intrinsic factor)
- CHRM3 (cholinergic receptor muscarinic 3)
- DMRTA1 (DMRT like family A1)
- GZMM (granzyme M)
- ROM1 (retinal outer segment membrane protein 1)
- SLC40A1 (solute carrier family 40 member 1)
- TMEM201 (transmembrane protein 201)
- TNF (tumor necrosis factor)
- TPSG1 (tryptase gamma 1)
- TSPO (translocator protein)
- VDR (vitamin D receptor)
